Organism: Sus scrofa
Source: Gene Ontology annotations
Aspect: biological process
Evidence codes: IBA biological aspect of ancestor; IEA electronic annotation; ISS sequence or structural similarity

Genes annotated directly (3):
- GALNT1 (polypeptide N-acetylgalactosaminyltransferase 1): involved in, IBA; ISS
- LOC102161156 (protein O-mannose kinase): involved in, IEA; IBA
- OGT: involved in, IEA; IBA; ISS

Genes annotated directly: involved in, IEA (13):
- POMGNT1
- POMT1 (protein O-mannosyltransferase 1)
- MGAT5B (alpha-1,6-mannosylglycoprotein 6-beta-N-acetylglucosaminyltransferase B)
- C1GALT1C1 (C1GALT1 specific chaperone 1)
- LOC110256581 (protein O-linked-mannose beta-1,4-N-acetylglucosaminyltransferase 2)
- FKTN (fukutin)
- LOC100622121 (C1GALT1-specific chaperone 1-like)
- XXYLT1 (xyloside xylosyltransferase 1)
- FUT9 (fucosyltransferase 9)
- EOGT
- PGM3 (phosphoglucomutase 3)
- POMT2 (protein O-mannosyltransferase 2)
- TET3 (tet methylcytosine dioxygenase 3)

Genes annotated directly: involved in, IBA; IEA (7):
- B3GALNT2 (beta-1,3-N-acetylgalactosaminyltransferase 2)
- GALNT10 (polypeptide N-acetylgalactosaminyltransferase 10)
- GALNT2 (polypeptide N-acetylgalactosaminyltransferase 2)
- GALNT3 (polypeptide N-acetylgalactosaminyltransferase 3)
- GALNT7 (polypeptide N-acetylgalactosaminyltransferase 7)
- GALNTL6 (polypeptide N-acetylgalactosaminyltransferase like 6)
- ST6GALNAC2 (ST6 N-acetylgalactosaminide alpha-2,6-sialyltransferase 2)

Genes annotated directly: involved in, IBA (15):
- A4GNT (alpha-1,4-N-acetylglucosaminyltransferase)
- FNTA (farnesyltransferase, CAAX box, subunit alpha)
- GALNT11 (polypeptide N-acetylgalactosaminyltransferase 11)
- GALNT12 (polypeptide N-acetylgalactosaminyltransferase 12)
- GALNT14 (polypeptide N-acetylgalactosaminyltransferase 14)
- GALNT15 (polypeptide N-acetylgalactosaminyltransferase 15)
- GALNT16 (polypeptide N-acetylgalactosaminyltransferase 16)
- GALNT17 (polypeptide N-acetylgalactosaminyltransferase 17)
- GALNT18 (polypeptide N-acetylgalactosaminyltransferase 18)
- GALNT4 (polypeptide N-acetylgalactosaminyltransferase 4)
- GALNT5 (polypeptide N-acetylgalactosaminyltransferase 5)
- GALNT6 (polypeptide N-acetylgalactosaminyltransferase 6)
- GALNT8 (polypeptide N-acetylgalactosaminyltransferase 8)
- GALNT9 (polypeptide N-acetylgalactosaminyltransferase 9)
- POGLUT1 (protein O-glucosyltransferase 1)

Further genes annotated to more specific terms (66):
B3GALT6 B3GAT1 B3GAT2 B3GAT3 B3GLCT B4GAT1 CHPF CHPF2 CHST11 CHST12 CHST13 CHST3 CHST7 CHSY1 CHSY3 COLGALT1 CRPPA CSGALNACT1 CSGALNACT2 DPM1 DSE EXT1 EXT2 EXTL1 EXTL3
FKRP FUT1 FUT2 FUT2B FUT8 GCNT1 GLCE GXYLT1 GXYLT2 HS2ST1 HS3ST1 HS3ST2 HS3ST3A1 HS3ST3B1 HS3ST4 HS3ST5 HS3ST6 HS6ST1 HS6ST3 LARGE1 LARGE2 LOC100517735 NDST2 NDST3 NDST4
POFUT1 POFUT2 POGLUT2 POGLUT3 PXYLP1 RXYLT1 SLC10A7 SLC35B2 TMEM260 TMTC1 TMTC2 TMTC3 TMTC4 UGDH XYLT1 XYLT2

GO term: protein O-linked glycosylation
A glycoprotein biosynthetic process starting with the covalent linkage of carbohydrate or carbohydrate derivative unit via a glycosidic bond to the oxygen atom of a serine, threonine, hydroxylysine, hydroxyproline or tyrosine side chain in a protein, which can be further elongated with the sequential addition of sugar units resulting in the formation of a protein O-linked glycan.
Identifier: GO:0006493
Synonyms: protein amino acid O-linked glycosylation
Parent terms: is a glycoprotein biosynthetic process
Child terms with annotated genes: protein O-linked glycosylation via N-acetylgalactosamine (13); protein O-linked glycosylation via mannose (16); protein O-linked glycosylation via fucose (7); protein O-linked glycosylation via glucose (6); protein O-linked glycosylation via galactose (1); protein O-linked glycosylation via xylose (42)
